KPNA5 (Homo sapiens): relations recorded in curated interaction databases

KPNA5 interacts with ADNP (BioGRID) [PMID 33961781]; AICDA (IntAct/DIP) [PMID 19412186]; AIFM1 (IntAct) [PMID 25158218]; AIPL1 (BioGRID) [PMID 33961781]; ANP32A (IntAct/BioGRID/HPRD) [PMID 16713569, 22810585, 25158218]; ANP32B (IntAct/BioGRID) [PMID 21516116, 22810585, 25416956, 31515488, 32296183]; ANP32E (BioGRID) [PMID 33961781]; ARNT (BioGRID) [PMID 18187047]; ATM (BioGRID) [PMID 15929992]; ATOSB (IntAct/BioGRID) [PMID 32296183]; ATP1A1 (IntAct) [PMID 25158218]; ATP2A2 (IntAct) [PMID 25158218]; BRMS1 (IntAct/BioGRID/HPRD) [PMID 16919237]; BSG (IntAct) [PMID 25158218]; CAD (IntAct) [PMID 25158218]; CCAR2 (IntAct) [PMID 22810585, 25158218]; CCT5 (IntAct) [PMID 25158218]; CCT7 (IntAct) [PMID 25158218]; CDKN1B (IntAct/HPRD) [PMID 15057270, 22770219]; CFTR (IntAct) [PMID 26618866, 35156780]; CGGBP1 (IntAct) [PMID 22810585]; CHD4 (IntAct/BioGRID) [PMID 21555454, 25158218, 33961781]; CHD8 (BioGRID) [PMID 33961781]; CLEC16A (BioGRID) [PMID 36538041]; COX5B (IntAct) [PMID 25158218].
KPNA5 interacts with CUL3 (IntAct/BioGRID) [PMID 21145461]; DCPS (IntAct/BioGRID) [PMID 32296183]; DDB1 (IntAct) [PMID 25158218]; DNAJA1 (IntAct) [PMID 25158218]; E2F4 (BioGRID) [PMID 35253629]; EEF1A1 (IntAct) [PMID 22810585]; EEF1A1P5 (IntAct) [PMID 22810585]; EEF1A2 (IntAct) [PMID 22810585]; EMD (IntAct) [PMID 25158218]; EPAS1 (BioGRID) [PMID 18187047]; FAF2 (IntAct) [PMID 25158218]; FBL (BioGRID) [PMID 26344197]; FBXO7 (BioGRID) [PMID 27503909]; FOXE1 (IntAct/BioGRID) [PMID 25609649]; GATAD2B (BioGRID) [PMID 26186194]; GNB2 (IntAct) [PMID 25158218]; H1-4 (IntAct) [PMID 25158218]; H3-3A (IntAct) [PMID 22810585]; H3-3B (IntAct) [PMID 22810585]; H3-4 (IntAct) [PMID 22810585]; H3-5 (IntAct) [PMID 22810585]; H3C1 (IntAct/BioGRID) [PMID 22810585, 29568061]; H3C10 (IntAct/BioGRID) [PMID 22810585, 29568061]; H3C11 (IntAct/BioGRID) [PMID 22810585, 29568061]; H3C12 (IntAct/BioGRID) [PMID 22810585, 29568061].
KPNA5 interacts with H3C13 (IntAct) [PMID 22810585]; H3C14 (IntAct) [PMID 22810585]; H3C15 (IntAct) [PMID 22810585]; H3C2 (IntAct/BioGRID) [PMID 22810585, 29568061]; H3C3 (IntAct/BioGRID) [PMID 22810585, 29568061]; H3C4 (IntAct/BioGRID) [PMID 22810585, 29568061]; H3C6 (IntAct/BioGRID) [PMID 22810585, 29568061]; H3C7 (IntAct/BioGRID) [PMID 22810585, 29568061]; H3C8 (IntAct/BioGRID) [PMID 22810585, 29568061]; H4C1 (IntAct) [PMID 22810585]; H4C11 (IntAct) [PMID 22810585]; H4C12 (IntAct) [PMID 22810585]; H4C13 (IntAct) [PMID 22810585]; H4C14 (IntAct) [PMID 22810585]; H4C15 (IntAct) [PMID 22810585]; H4C16 (IntAct) [PMID 22810585]; H4C2 (IntAct) [PMID 22810585]; H4C3 (IntAct) [PMID 22810585]; H4C4 (IntAct) [PMID 22810585]; H4C5 (IntAct) [PMID 22810585]; H4C6 (IntAct) [PMID 22810585]; H4C8 (IntAct) [PMID 22810585]; H4C9 (IntAct) [PMID 22810585]; HIF1A (BioGRID) [PMID 18187047]; HNRNPA2B1 (IntAct) [PMID 25158218].
KPNA5 interacts with HNRNPC (IntAct/BioGRID) [PMID 32296183]; HNRNPK (IntAct) [PMID 25158218]; HNRNPL (IntAct) [PMID 22810585]; HNRNPU (IntAct) [PMID 22810585]; HSP90AB1 (IntAct) [PMID 25158218]; HSPA1A (IntAct) [PMID 25158218]; HSPA1B (IntAct) [PMID 25158218]; HSPA8 (IntAct) [PMID 25158218]; IL32 (BioGRID) [PMID 25178676]; IPO5 (BioGRID) [PMID 26344197]; KAT5 (IntAct/BioGRID) [PMID 32296183]; KBTBD4 (IntAct/BioGRID) [PMID 28514442, 33961781, 35379950]; KLHL7 (IntAct/BioGRID) [PMID 22810585, 33961781]; KPNA1 (IntAct/BioGRID) [PMID 22810585, 25158218, 33961781]; KPNA3 (IntAct) [PMID 15057270]; KPNA4 (IntAct) [PMID 33060197]; KPNA6 (IntAct) [PMID 22810585, 25158218]; KPNB1 (IntAct/BioGRID) [PMID 22810585, 22939629, 35271311]; LARP7 (IntAct/BioGRID) [PMID 18281698, 29845934]; LMNA (IntAct/BioGRID) [PMID 29568061]; LMNB1 (IntAct/BioGRID) [PMID 25158218, 32296183]; LYAR (BioGRID) [PMID 33961781]; MAPT (BioGRID) [PMID 36634849]; MAX (BIND) [PMID 12808131]; MCM2 (BioGRID) [PMID 25963833].
KPNA5 interacts with MEAF6 (BioGRID) [PMID 33961781]; MEPCE (BioGRID) [PMID 17643375, 29845934]; MLH1 (IntAct/BioGRID) [PMID 32296183]; MOV10 (BioGRID) [PMID 22658674]; MTA3 (BioGRID) [PMID 33961781]; MYC (BIND/BioGRID) [PMID 10745017, 35013218]; MYCN (BioGRID) [PMID 35013218]; MYO5A (IntAct) [PMID 22810585]; MYO5C (IntAct) [PMID 22810585]; NIPBL (BioGRID) [PMID 33961781]; NMNAT1 (IntAct/BioGRID) [PMID 32296183]; NOP56 (BioGRID) [PMID 33961781]; NOPCHAP1 (BioGRID) [PMID 33961781]; NRF1 (IntAct/BioGRID) [PMID 32296183]; NUP153 (IntAct/BioGRID) [PMID 22810585, 33961781]; NUP155 (BioGRID) [PMID 34079125]; NUP50 (IntAct/BioGRID) [PMID 25416956, 26186194, 28514442, 31515488, 32296183, 33961781]; NUTF2 (IntAct) [PMID 15057270]; NXF1 (BioGRID) [PMID 22658674]; PARP1 (BioGRID) [PMID 34079125]; PCNA (IntAct) [PMID 25158218]; PGRMC1 (IntAct) [PMID 25158218]; PHB1 (IntAct) [PMID 25158218]; PHB2 (BioGRID) [PMID 26052702]; PHGDH (IntAct) [PMID 25158218].
KPNA5 interacts with PLEKHA4 (BioGRID) [PMID 31091453]; POLR3C (IntAct/BioGRID) [PMID 32296183]; POM121 (IntAct) [PMID 22810585]; POM121C (IntAct) [PMID 22810585]; POU6F2 (IntAct/BioGRID) [PMID 32296183]; PPAN (IntAct) [PMID 22810585]; PRKDC (IntAct) [PMID 25158218]; PRKN (BioGRID) [PMID 35509820]; PTPN2 (BioGRID) [PMID 27432908, 28675297]; RAB11B (IntAct) [PMID 25158218]; RAB7A (IntAct/BioGRID) [PMID 25158218, 34432599]; RAD52 (IntAct/BioGRID) [PMID 32296183]; RAN (IntAct/BioGRID) [PMID 15057270, 26344197]; RBBP4 (IntAct/BioGRID) [PMID 25158218, 26491019]; RBM45 (BioGRID) [PMID 33961781]; RCC2 (IntAct) [PMID 25158218]; RCN2 (IntAct) [PMID 25158218]; RNGTT (BioGRID) [PMID 33961781]; RNMT (IntAct/BioGRID) [PMID 28514442, 33961781]; RPL12 (IntAct) [PMID 25158218]; RPL22 (IntAct) [PMID 25158218]; RPN1 (IntAct) [PMID 25158218]; RPN2 (IntAct) [PMID 25158218]; RPS17 (IntAct) [PMID 25158218]; RPS20 (IntAct) [PMID 25158218].
KPNA5 interacts with RPS27 (IntAct) [PMID 22810585]; RPS27L (IntAct) [PMID 22810585]; RPS3 (IntAct) [PMID 25158218]; RPS8 (BioGRID) [PMID 26344197]; SF1 (IntAct) [PMID 26420826]; SKP2 (IntAct) [PMID 22770219]; SLC1A5 (IntAct) [PMID 25158218]; SLC25A3 (IntAct) [PMID 22810585, 25158218]; SLC25A5 (IntAct) [PMID 25158218]; SLC3A2 (IntAct) [PMID 25158218]; SLX4 (BioGRID) [PMID 37071664]; SMARCA4 (IntAct) [PMID 22810585]; SMARCC2 (IntAct) [PMID 22810585]; SMARCE1 (IntAct) [PMID 22810585]; SNCA (BioGRID) [PMID 36634849]; SPOP (IntAct/BioGRID) [PMID 22810585, 28805822, 33961781]; SPOPL (IntAct/BioGRID) [PMID 25416956, 31515488, 33961781]; SPTLC1 (IntAct) [PMID 25158218]; SREBF2 (IntAct) [PMID 15057270]; SREK1IP1 (IntAct/BioGRID) [PMID 28514442, 33961781]; SRPRB (IntAct) [PMID 25158218]; SSR3 (IntAct) [PMID 25158218]; SSR4 (IntAct) [PMID 25158218]; SYNE3 (BioGRID) [PMID 34079125]; TCP1 (IntAct) [PMID 25158218].
KPNA5 interacts with TMED10 (IntAct) [PMID 25158218]; TRIM28 (IntAct) [PMID 25158218]; TRIM67 (BioGRID) [PMID 36215168]; TRIP12 (IntAct/BioGRID) [PMID 27705803]; TSEN54 (IntAct/BioGRID) [PMID 32296183]; TUBA1C (IntAct) [PMID 22810585]; TUBB (IntAct) [PMID 22810585, 25158218]; TUFM (IntAct) [PMID 25158218]; TWIST1 (BioGRID) [PMID 23375009]; UQCRH (IntAct) [PMID 25158218]; USP1 (BioGRID) [PMID 21466675]; USP9X (IntAct) [PMID 22810585]; VDAC1 (IntAct) [PMID 25158218]; VDAC2 (IntAct) [PMID 25158218]; VIRMA (BioGRID) [PMID 29507755]; WT1 (IntAct/BioGRID) [PMID 27229929]; YME1L1 (IntAct) [PMID 25158218]; ZBTB2 (BioGRID) [PMID 33301849]; ZNF326 (IntAct/BioGRID) [PMID 32296183]; ZRANB2 (BioGRID) [PMID 26186194].
KPNA5 is in a complex with KPNB1 (IntAct) [PMID 14681455, 20818336, 26173234].